Organism: Homo sapiens
Source: Harmonizome dataset Pathway Commons Protein-Protein Interactions
Set type: interacting protein
Association: protein-protein associations from low-throughput or high-throughput protein-protein interaction data
Measurement: association by data aggregation

Genes (300):
ACTA2, ACTB, ACTBL2, ACTC1, ACTG2, AFDN, ALYREF, ANKRD28, ANXA2, AP2A1, AP2A2, AP2B1, AP3B2, AP3D1, ARHGAP17, ARHGAP21, ARHGEF11, ARHGEF12, ARHGEF6, ARPC5L, ARR3, ARRB1, ARRB2, ASH2L, BCLAF1,
BOLA2, BSN, C1QBP, CALM1, CAMK2D, CAPN1, CAPZA1, CAPZA2, CCNT1, CCT6A, CDC73, CDK13, CDK3, CDK4, CDK7, CENPF, CFL1, CHUK, CIAO1, CLIC1, CLNS1A, CLTA, CLTB, COPRS, CPNE1,
CPSF1, CPSF2, CPSF3, CSN2, CSNK1A1L, CSNK2A1, CSTF2, CSTF3, CTNNA1, CTNNB1, CTNND1, CTPS1, CTR9, CTTN, CUL5, DBN1, DCD, DCTN2, DCTN3, DDX1, DDX3X, DDX5, DGKE, DGKZ, DHX15,
DKC1, DNMT3A, DNMT3B, DYNC1H1, EEF1A1, EEF1A2, EEF2, EFTUD2, EIF2AK4, EIF4B, EPB41L3, ERH, FASN, FBL, FIP1L1, FLNA, FLNB, G3BP2, GAPDH, GSN, H1-1, H1-10, H1-2, H2AC21, H2AX,
H2BC17, H3C2, HADHA, HADHB, HDAC2, HNRNPA0, HNRNPA1, HNRNPC, HNRNPD, HNRNPF, HNRNPH1, HNRNPH2, HNRNPK, HNRNPM, HNRNPR, HNRNPU, HSP90AB1, HSPA1B, HSPA1L, HSPA5, HSPA6, HSPA8, HTATSF1, IGF2BP1, ILF3,
KCNAB1, KMT2A, KMT2C, KPNB1, LBR, LIMA1, LRP11, MAP1B, MAP3K1, MAP3K14, MAP3K7, MAPK1, MCM3, MOB1A, MYH10, MYH9, MYL6, MYO1C, MYOCD, NAA10, NAP1L1, NKTR, NOLC1, NONO, NOP10,
NOP56, NPM1, NSUN2, NUCLEOLIN, P4HB, PABPC1, PABPC3, PABPC4, PAF1, PAK5, PDE4D, PEX2, PFDN2, PFKFB3, PHKA2, PIK3C2A, PKM, POLR1A, POLR1B, POLR1C, POLR1F, POLR2A, POLR2E, POTEKP, PPIA,
PPM1A, PPM1B, PPP1CC, PPP1R12A, PPP2R1A, PRMT1, PRMT5, PRP4K, PTBP1, PTPN11, RAB11FIP5, RANGAP1, RBBP5, RBM10, RNF20, RNF40, RPA1, RPL11, RPL12, RPL14, RPL15, RPL18, RPL19, RPL21, RPL22,
RPL26, RPL28, RPL3, RPL30, RPL31, RPL35, RPL35A, RPL36, RPL4, RPL6, RPL7, RPL7A, RPLP0, RPLP1, RPLP2, RPN2, RPS13, RPS17, RPS19, RPS3, RPS3A, RPS4X, RPS6, RPS7, RPS8,
RTF1, RUVBL1, RUVBL2, S100A9, SAG, SCYL2, SDC3, SDHA, SERBP1, SF3B1, SF3B2, SF3B3, SFPQ, SKIC2, SKIC3, SKIC8, SNRPD1, SNRPD2, SOX2, SPIN1, SPIN3, SPINDOC, SPTAN1, SPTBN1, SRPK2,
SRRM2, SSRP1, STAP1, STAT1, STK38, SUMO2, SUPT16H, SYMPK, TAB1, TAF7, TCEA1, TCOF1, THRAP3, TMOD3, TMPO, TRIM28, TRPV4, TUBA1A, TUBA1C, TUBA3C, TUBA4A, TUBA8, TUBB2A, TUBB3, TUBB4A,
TUBB4B, UBA52, UBB, UBC, UBE2A, UBE2B, UBE2E1, UBR5, URI1, VCP, VIM, VPS35, WDR26, WDR77, WEE1, XRCC5, XRCC6, YBX1, YBX3, YWHAB, YWHAE, YWHAG, YWHAH, YWHAQ, ZRANB2

Set: LEO1
Leo1, Paf1/RNA polymerase II complex component, homolog (S. cerevisiae). LEO1, parafibromin (CDC73; MIM 607393), CTR9 (MIM 609366), and PAF1 (MIM 610506) form the PAF protein complex that associates with the RNA polymerase II subunit POLR2A (MIM 180660) and with a histone methyltransferase complex (Rozenblatt-Rosen et al., 2005 [PubMed 15632063]).[supplied by OMIM, Mar 2008] (NCBI Entrez Gene Database, 123169)
Link: http://www.ncbi.nlm.nih.gov/gene/123169
